Organism: Homo sapiens
Source: Rat Genome Database disease ontology annotations
Evidence codes: EXP inferred from experiment; IAGP association of genotype and phenotype; ISS sequence or structural similarity

Genes annotated directly (3):
- RIMS1 (regulating synaptic membrane exocytosis 1): IAGP from ClinVar PMID:16199547
- SLC7A2 (solute carrier family 7 member 2): IAGP from ClinVar PMID:25741868
- OAT (ornithine aminotransferase): EXP from CTD; IAGP from ClinVar; IAGP from OMIM; 25 more

Disease: gyrate atrophy
Progressive, autosomal recessive, diffuse atrophy of the choroid, pigment epithelium, and sensory retina that begins in childhood.
Identifier: DOID:1415
Synonyms: GACR; gyrate atrophy of choroid and retina; Gyrate Atrophy of Choroid and Retina with Pyridoxine-Responsive Ornithinemia; gyrate atrophy of the choroid and/or retina; Gyrate Atrophy of the Choroid and Retina; gyrate atrophy of the retina
Parent terms: is a choroid disease; is a Hereditary Eye Diseases
